GO term: regulation of chondrocyte development
Species: Xenopus laevis
Database: Gene Ontology annotations
Description: Any process that modulates the rate, frequency, or extent of the process whose specific outcome is the progression of a chondrocyte over time, from its commitment to its mature state. Chondrocyte development does not include the steps involved in committing a chondroblast to a chondrocyte fate.
Identifier: GO:0061181
Parent terms: is a regulation of chondrocyte differentiation; is a regulation of cell development
Regulates: regulates chondrocyte development
Aspect: biological process
Evidence codes: IEA electronic annotation

Genes annotated directly: acts upstream of or within, IEA (4):
rflna.L rflnb.L rflnb.S rflna.S
